RPA4 (Homo sapiens): relations recorded in curated interaction databases

RPA4 interacts with ADRM1 (BioGRID) [PMID 33961781]; APP (BioGRID) [PMID 21832049]; HMCES (IntAct/BioGRID) [PMID 26186194, 28514442, 33961781]; LIG3 (BioGRID) [PMID 33961781]; MSH2 (BioGRID) [PMID 19468048]; MSH3 (BioGRID) [PMID 19468048]; MUTYH (HPRD) [PMID 11092888]; PARP1 (IntAct/BioGRID) [PMID 26186194, 28514442]; PARP2 (IntAct/BioGRID) [PMID 26186194, 28514442, 33961781]; PTRHD1 (IntAct/BioGRID) [PMID 32296183]; RPA1 (IntAct/DIP/BioGRID/HPRD) [PMID 7760808, 25499885, 26186194, 28514442, 33961781]; RPA2 (BioGRID) [PMID 7760808]; RPA3 (IntAct/DIP/BioGRID/HPRD) [PMID 7760808, 26186194, 28514442, 33961781]; SSBP1 (BioGRID) [PMID 33961781]; SSRP1 (BioGRID) [PMID 26186194, 33961781]; SUPT16H (IntAct/BioGRID) [PMID 26186194, 28514442, 33961781]; XPA (BioGRID/HPRD) [PMID 7565690]; XPC (IntAct/BioGRID) [PMID 26186194, 28514442, 33961781].
RPA4 is in a complex with RPA1 (IntAct) [PMID 7760808, 14681455, 20545304]; RPA3 (IntAct) [PMID 7760808, 14681455, 20545304].